Transcription factor: ATF7 (activating transcription factor 7)
Species: Homo sapiens
Database: ChEA3 tissue library, innate immunity
Content: genes co-expressed with the factor in samples of this tissue

Co-expressed genes (300):
CYP4A22, RP3-465N24.5, RP11-100G15.12, HNRNPCP7, PTTG1P1, RP11-343C2.7, FCF1P1, AC013399.3, RP11-91P24.3, RP11-301G19.2, KATNBL1P3, RP11-277I20.2, RP11-373N22.4, AC011431.1, RP11-325L12.5, RP11-288C17.1, SRSF9P1, BNIP3P8, ALB, RP11-144C15.1, PRSS29P, RP4-809F18.1, SSX2, CHST4, STMN1P1,
OR7A19P, RP4-631H13.6, RP11-117N2.2, AK4P2, EEF1DP4, ZNF560, HMGN1P35, RP11-257K9.8, AC130709.1, RP11-277I20.3, FNDC9, GDF5-AS1, OR7E59P, LYPD8, PHB1P3, RAD17P2, NPM1P11, DDX18P1, NOXRED1, ABCA11P, RP11-74C1.2, ARMC10P1, AC016549.1, AFP, RPL12P44,
SEMA4F, RAB40A, AC233755.1, ZNF239, OPN1SW, MYLK4, SERBP1P3, PCDHGA3, ETF1P2, ALOX12P1, RPS15AP1, RP4-682C21.2, TEX13C, SCB-64M4.1, PLEKHB1, BRD3, BMP3, RP11-835E18.4, RP11-760D2.13, CCDC196, RP11-451F14.1, AC079199.2, CHCHD3P3, CALM2P2, OLFML1,
RABIF, SHLD2P3, SMYD4, SSX2B, C1QTNF9, CSRP3, RP11-823P9.3, RP11-29O13.1, PHB1P9, RP11-462B18.1, CSTL1, SAMD15, ABCA10, RFX5, DNAI7, MLIP, ANKRD23, RP1-308E4.1, SLC25A35, ZBED6, RP11-383G6.4, ACAP1, APOC4, TSGA13, CTC1,
SIMC1, RP11-208P4.1, GOLGA6L1, SAXO6, ACAD11, FUT5, ZNF672, ADAMTS5, FAM78B, KLF17, THAP6, OR8S1, GPR26, ACTG1P20, PRLHR, IRAG2, TBCC, NAA80, RPS4XP2, CTD-2299E8.1, SLC22A10, HSP90AB7P, RPSAP74, TAF1L, PMCHL1,
NIFKP4, PCDHAC2, LINC03042, CLUHP3, IKZF3, TRIM69, AC068044.1, CD27, MYL12BP1, CIBAR2, LRP2BP, RP1-228H13.1, INKA1, LCA5L, SYCP1, ZNF90P3, GCFC2, SUN3, CTD-2301A4.3, RP11-295H24.3, GSTM2, TMEM43, SMPD4, BCAN, CBX3P2,
GALNT4, DEPDC5, ZNF699, FAM9B, ZNF692, PCDHGB8P, SETDB1, BPIFB1, DPF2, SSH2, RP11-820K3.2, NVL, RNASE10, KRIT1, RPL7AP26, SLC22A5, IGHJ5, ARL17B, RPL23AP65, ZBP1, PTK2B, INTS14, SNCB, CASP8, MIDEAS,
ZNF660, UPK1B, CASQ2, AGL, SEC22A, RTN4IP1, RESF1, GOLGA2P11, CEP57L1, TBX6, KCNC2, PRAP1, ADGRG5, RP11-777J24.1, VPS52, FAM86B3P, SMIM22, INPP5D, TACR2, FCRL1, MAB21L4, SEPTIN7P7, TSSK2, GYPA, CTB-50L17.14,
AP005901.1, GPR63, CTD-2349B8.1, PIGC, SCNN1G, RP1-223H12.5, SESN1, PON1, OSGEPL1, RP11-453N18.1, AC010468.1, CYP4B1, MTND4LP30, CFHR1, AC009245.3, AC002985.3, PRIM1, IMMP1L, MDM4, EFHD1, PATE4, SNAP23, ABCC4, COBLL1, ZNF280C,
ZNF233, DMKN, MTCO3P21, RBM48, VWA5B1, ABHD14B, BCAS1, AL353662.1, CARINH, CCDC83, ZNF248, RP11-134E15.2, PRKG2, ACADL, TRNT1, RP11-526D8.11, NPIPB8, PTH2R, RP11-163E9.1, USP9YP4, XXBAC-BPG181B23.6, ZFP42, SLC22A11, RP11-128B16.5, NOSTRIN,
HOGA1, IL5RA, RIC1, HHIP, MIOX, SPATA21, ZC3H12B, GDPD1, NMUR1, FAM30C, STPG4, PPP1R12B, RPS12P20, TSPYL3, TRPM3, CYP3A43, LRRC10, PRDM10, FKBP9P1, DOCK8-AS1, ANKAR, LYRM9, UBE4A, RP4-701O16.5, NT5C3AP1,
STX7, ACP7, GAS1, WTAPP1, IQCF1, ASB16, AC007040.11, NPIPB6, SLIRP-OT1, LURAP1, EPHX2, NME8, WNT16, STAG3L1, ZKSCAN7, INPP5B, NUP133, CABP1, POLA2, CMKLR2, HCG4P7, CA6, CCDC62, ENDOD1, SPDYE1
